Organism: Gallus gallus
Source: Gene Ontology annotations
Aspect: molecular function
Evidence codes: IBA biological aspect of ancestor; IEA electronic annotation

Genes annotated directly (3):
- MAOA: enables, IEA; IBA
- MAOB: enables, IEA; IBA
- RNLS: enables, IEA

Further genes annotated to more specific terms (4):
IL4I1, AOC3, DAO, AOC1

GO term: monoamine oxidase activity
Catalysis of the reaction: RCH2NHR' + H2O + O2 = RCHO + R'NH2 + H2O2.
Identifier: GO:0097621
Synonyms: amine:oxygen oxidoreductase (deaminating) activity
Parent terms: is a oxidoreductase activity, acting on the CH-NH2 group of donors, oxygen as acceptor
Child terms with annotated genes: primary methylamine oxidase activity (6)
